# methotrexate transport (GO:0051958)

Organism: Homo sapiens
Source: miEAA, GO Annotations indirect mature

microRNAs (9):
- hsa-miR-125b-5p
- hsa-miR-16-5p
- hsa-miR-3613-3p
- hsa-miR-4422
- hsa-miR-4668-5p
- hsa-miR-484
- hsa-miR-548e-5p
- hsa-miR-607
- hsa-miR-93-5p
